Gene set: PMC6966109-Supplementary Data1.xlsx-up regulation-AccID
Species: Homo sapiens
Database: Enrichr library Rummagene signatures
Study: PMC6966109
Set type: gene sets mined from supplementary tables of open-access papers
Resource: https://rummagene.com/

Labelled up (1066):
EDEM3 IGF1R TTC3 MON2 TET2 COL3A1 DCDC2B PIAS1 PPFIA4 AOC3 TG UVRAG NPAS2 AKAP13 IQGAP3 IARS2 XIAP TXNDC5 TBC1D31 COL25A1 USP37 TTLL5 TSLIG3B GOLM2 PAPPA
LRTOMT CYP2D7 RFX7 IKZF2 ZNF728 ERLIN2 UNC13B CNTLN RNF2 NICN1 PDHX EDNRA IRAK3 CPED1 ZNF221 GOLGA4 SLFN11 ZFYVE9 CLCN5 BBS9 CTIF NAV2 GGT2P ZNF827 SMG1
LEPR MNMIP1 BMPR1A XPOT MDM4 PDE7B RNF169 AP2A1 PLEKHA1 TRIM66 DISP1 KCNIP4 STIM2 THSD4 VCAN TCF7L1 MAN2A1 JARID2 ARID1B CCDC39 SCD ATP11A ZNF609 FBXL13 KMT2E
FOXO3 NAV1 SNTB2 UNC5B DCAF17 MEIS1 RNPC3 RASA2 TMOD3 ATP6V0A1 CREBRF SOX5 WDFY3 MYSM1 MAPK14 COL12A1 TNC KIF1B GTF2I ZNF654 EGFR TICRR FITM2 USP8 TRIO
PPFIBP1 ANKRD50 ERCC4 RCAN3 CCNYL2 NR2C2 PTBP1 TRIM24 FGFR3 SENP2 HACD3 HGSNAT QRSL1 TM9SF2 PTPRM HERC6 TANC1 NRIP1 DUSP18 ATF6 PCDH19 DNAH11 TMEM167B FMNL2 TANC2
BAZ2B CARMIL1 MLXIP N4BP2 UHMK1 HSD17B12 NEK7 POLK CRYBG3 HS3ST3B1 PPP2R5E IPO11 NUTM2F MAP2 GPR157 ZNF454 ATP2C1 UTRN NNT MSMP ARIH1 ATRX GATAD2A CDKAL1 DMXL2
SULT1B1 RNF24 ZC3H11B IGF2R PLEKHH2 RPS6KB1 MGA ZNF718 DENND2C RASSF3 RPTOR AKAP9 ITGB3 MDN1 METTL15 ARL13B PHF2 PLCD4 TREH IL17RB SLC24A1 BIRC6 AFF1 GATC PRKCA
BMP2K SLMAP WDR44 OXR1 SREBF2 CNNM4 ADIPOR2 LARS2 GSE1 ZFC3H1 ZNF716 TRIOBP PHLDB1 MCU KMT2C ASB7 RAI1 PHF20 ABCC1 PCYT1A KMT2D TRAK1 ZNF284 SLC30A1 INSYN2B
MIGA1 PEX5L KCNB1 RCOR1 NLGN1 KAT2B CSRNP3 CYFIP2 ZNF623 NHLRC2 TAF1 GTF3C4 PHC1 TLR6 KIRREL1 INPP5F SLC2A3 NSUN3 URB1 PNPLA3 SYNGAP1 OR2A1 KDM1B NF2 TET3
ZMYM2 TNFRSF1B RB1 CCDC88A METAP1 PANK3 MAP3K20 CHD7 CEP350 WRN MYO5B APAF1 GPR75 CD302 CEP85 MYO5A ADARB1 NKTR TCF12 SWAP70 FUBP1 RHOBTB3 HIPK3 RBM14 LRRC8A
HMGXB3 ARHGAP10 PCDHGB2 UBIAD1 FBXL7 VMAC TMEM132B GALNT7 AGO2 WDFY2 VCAM1 PAFAH1B1 COL8A1 BOD1L1 TAF1L UGCG CDK15 MT-ATP8 GPC6 HMGA2 PHF7 CCNYL3 CEP126 ABCD2 SLC30A6
NAA16 FLRT2 DNAJC3 OAS3 TNXA BDKRB2 DYNLT4 USP25 ID4 NOMO3 CCDC18 TCP11L2 KBTBD7 DICER1 SH3BP2 CNOT6 WDR43 HSP90B2P FRAS1 TTF2 CCR7 SMC4 UBR3 PDXDC1 CCAR1
GLCCI1 KLF7 USP20 UBN2 EVC IFT74 CYB5R5 DIP2A SYT1 AFF4 UMAD1 LTB4R2 MED13L KCNRG SETBP1 GNG2 ARHGAP5 MED1 PROSER3 ARHGEF12 HMCN1 ZNF292 MT-ND4L FCHO2 ZBED3
BCR ZNF638 SZT2 RALGAPA1 IL17RA PTPRF DAAM2 ARHGEF10 LUZP1 PVR CD46 IL18BP FNBP1L KIF23 KLHL20 IGSF6 LRRC3 SLC8A1 VEZT SLAMF8 NUFIP2 PCDHGB4 FTO ZNF726 ZC3H12A
MPDZ SPTLC3 TGFBR1 PPME1 ATP8B2 LASP1 PTAR1 MACF1 MGRN1 ITCH KLHL29 LRP1 FBXW8 GSTCD PLCL2 KIF26B AP2B1 GIGYF2 UBXN2B MPHOSPH9 MOB1A PGAM2 COL18A1 ARFGEF2 MBNL1
UVSSA FOSB COL5A1 RSPH3 PIKFYVE SLFN13 DNM1L NR2F2 GTPBP1 EP400 PDZD9 FARP1 EPB41L1 RGP1 ERBIN RIF1 TLR3 TEAD1 ATRN STRIP2 RAP1GDS1 PCCA HIVEP2 ZNF841 NBEA
ANO3 CHD9 SGSM2 TNKS SRGAP2 RUSC2 BTBD8 ZNF142 ABTB3 ANKRD52 WWC2 UBR4 NFKBIZ CADM3 RNF125 EXOC4 OSMR SPIN1 CARD14 TOMT ZNF398 GLS2 ANKRD26 ZFHX4 CFLAR
CLSTN2 GPR135 ARID3A NOMO1 AHR AMER1 RPGRIP1L CLMP TNXB UBE4B XYLB HS2ST1 GAPDHS DHX35 FLVCR2 ARHGAP11A PHF8 MAGED1 NLK ADAMTS12 CLDN18 APLP2 PKN2 PHKB ZSWIM6
PDE5A HOMER1 SPTBN1 PDXDC2P DDHD2 CTNNA1 UHRF1 PAPLN ZNF318 XPO4 RAD54L2 SCTR RNF213 INPP4B NUTM2D LMBRD2 GAPVD1 SYT14 MT-ND5 RBM14-RBM4 DIP2B CSNK2A1 BSN RBM10 AXL
FBXO38 GPATCH2L PCDHGB7 KDM7A CKAP2L DLAT GALNT10 CLEC16A KIF2A CIITA NOTCH2 ZNF160 CHAD ZNF597 TTBK2 SLC71A2 SCART1 CEP97 NFIX FUBP3 SPON1 ARID2 NFIA CD37 SIMC1
WNK1 WDR17 SH3RF3 PCSK5 RIN2 RBM25 PLEKHA5 POLA1 ROR1 RBM12B CHD2 EIF5 TBC1D14 DCAF10 ZMIZ1 FAM20B CDYL2 DOCK5 RAPGEFL1 PPP4R2 GLIS2 EDA2R SAMD8 PRRC2B IPO5
STIM1 MSI2 GREM1 EME2 PLCE1 GGT1 MINK1 NCOA1 ZC3HAV1L HIPK2 ITGA4 SPIDR CPS1 SNX29 ZNF852 RXRA KNL1 AHNAK FBN1 ABHD2 GP1BA ITGA6 PTPRG GALNT4 LAMA2
CRACR2A CCNYL1 CHD3 DOCK11 NUTM2B OSBPL9 UBXN7 LCOR PPP2R3A NHS KIAA0586 FAM149B1 VPS13A SPECC1 CFAP97 ZNF608 CAPZA1 GPHN CCNF CHST15 WDR88 DYNC2H1 ARFIP1 MICAL2 PFKM
PRRG1 DNAJC5 BICD1 BEND6 CYP19A1 ARHGAP32 ATG16L1 SPDYE4 MLLT10 PLCB1 RNF111 CRTC3 PCNX1 EEA1 JMY INSRR SPATS2 ATP7A ATP9B BEND3 ENC1 CACNA1C PAK2 GULP1 ERCC6L2
PPM1L SLC26A1 SPEN ATP10D RGL1 MATR3 ABL1 SAMD15 LRRK1 SGIP1 SCN7A IPO7 ACER2 BTRC GUCY1A2 NOTCH1 MBNL2 PCDHGB5 CSPP1 GLCE HCAR1 SUN1 CEMIP MARS2 NOMO2
HACD2 TMED8 PSMB7 SIK2 FBXO48 PLEKHM3 RHOT1 MGAT5 SLC36A1 NEU3 ALDH1L2 KDM5A CBL DYNLT2 MALT1 PHACTR1 ATP2B4 INCA1 TIPARP PCNT CDC73 ITGA2 DST BICC1 KLHL2
ROCK2 CCDC136 TAOK1 SWT1 ZEB1 NUTM2G SPAG17 TTN LONP2 RFC3 SHROOM4 GGT3P ABAT UBA1 SF3B3 HELZ GAB1 EDRF1 CD2AP FAT4 SYNE2 RORB SARM1 ZNF117 CPEB2
TMEM164 ZNF382 BRCA2 KATNIP CSMD2 HERC3 PCDHGA11 ANKRD42 DESI2 AP4E1 ZNF595 ALPK1 MINDY2 CMTM1 RASAL2 TAB2 KAT6A UGGT1 DNM2 BRPF3 DDX46 ADAMTSL1 TPCN1 MTF1 TTLL7
HELB ASB16 YPEL2 ATM TIAM2 SLC7A2 IHO1 FIGN MIB1 FAM114A1 TRAPPC10 ZNF880 ZC3H11A SEC24B ZBTB37 MBD5 HAS2 DAPK1 MRTFB GGTLC1 PCDHGA10 SCP2 AK4P3 RBM5 IMPG1
PTGFRN TLR4 ZBED6 AKAP7 MED12 ZBTB26 MARK2 CYP7B1 PRKACB INVS NCAPD2 ZMYND11 TNS2 ZNF462 TSSK4 SACK1G AFDN SNX29P2 POLR2A CDC14A MYLIP DOCK1 RIMKLB BBX JAM3
MSH3 PRTG POLR1A SENP6 NME9 MTREX PYROXD1 ANTXR1 E2F7 CEP170 FLYWCH1 NLN KCTD16 REL SOAT1 PTPDC1 SRCAP P2RY1 PALM2AKAP2 AKAP11 DCAF6 FARP2 ZCCHC2 SP4 HSPA4L
CCDC186 APC PPP2R5A SEMA4G SLC30A9 SORD RAB40C DNM1 EIF2AK2 ZKSCAN7 MSRB3 WASF3 HSPG2 MEGF8 NUP107 KIAA1671 BLTP1 LMO7 ZFP3 LDLRAD3 UST FAM120A ZBTB16 KIF14 TRIM56
TPCN2 CDIN1 AKAP12 IL13RA1 PKP4 NFKB1 EHBP1 OPA1 NEO1 ERC1 ZNF708 KCNQ3 SRRM2 ZNF347 KLF8 CRIM1 TMTC2 EPN2 TNPO1 ACSL3 ARHGAP23 BIVM L3HYPDH BTAF1 ZNF90
PDE4DIP TBC1D15 PMS1 FPGT-TNNI3K RNF11 WIPF2 SACS KIF11 KAT6B PCDHGB8P TBCD SCN8A PLAGL2 P2RX1 HIF1A MAPKAPK2 RAB31 KIF20B AHCYL2 TTC27 SAMD4A SUZ12 ZNF791 ITPR1 CAPN5
RALGPS2 RALGAPB UBR7 COL4A2 SLIT2 PPFIA1 ABCC10 SLC30A7 FAM120B CASC3 CSNK2A3 CEP295 BCAS3 POMK ATAD2B PRRC2A BIRC8 ENPP1 FLACC1 GCNT4 SHOC2 NUTM2E CERS6 CAB39 REV3L
PRG4 PPTC7 XRN1 VPS13D CAPN15 IL1RAP PODN MARK3 RC3H2 ITGA1 ZNF665 ASXL2 RAG1 UBAP1 TAF4B ENTPD5 GFM1 SYNE3 NUDT4 NCOA3 METTL15P1 BDP1 BCL6 TMEM181 NFAT5
CHST11 ARHGAP44 MTR CFAP126 DCUN1D4 URB2 ZYG11B PCDHGB6 CHD6 DOP1A OR2A42 CAMSAP2 TRIM2 AGO3 HERC1 TNKS2 ZEB2 AGPAT5 CCSER2 GGTLC3 ITPR3 EHMT1 ZNF426 PSD3 RBMS3
ZMYM4 GGTLC2 CMIP SGMS2 MSH6 ACSS3 PDE3A SLC12A2 PBX1 GGNBP2 TTC17 DLG3 NSD1 DZIP3 HSP90B1 ZKSCAN8 CBR4 EFCAB3 TBC1D1 MAPK8IP3 SLFN5 FNDC3A CDK14 ZNF836 R3HDM1
ERICH1 FNIP2 RADX TMEM135 VPS13B B3GLCT POC1B-GALNT4 LARP1B ADAMTSL4 TRHDE SLC2A14 CCDC169 RARA POLR3F RABGAP1 ANKRD61 PLCG1 CYP2D6 CDH13 BAZ2A FRRS1 PTK2B CARF ZNF732 NFATC3
MAP3K3 FAT1 CTDSPL2 ABCC2 COG6 SNED1 ZNF490 INHBA CUX1 TNNI3K FOXN2 MAP1B RIMOC1 EIF2AK4 SUFU PLCXD3 MLLT6 CMYA5 ABI2 GHR MINAR1 TCF7L2 DNAH1 SLC30A4 CNST
NUTM2A MAGI3 ARHGAP42 PDZD8 ZNF267 BMPR2 PVRIG ADCY7 COL27A1 TMEM154 KIF27 SEMA3F SON SRGAP1 MBTPS2 FOXP4 ATP11B TRIB2 NFATC2IP FNDC3B EIF4G1 NIPBL GAN ODR4 UBE3C
RNF150 SLC39A14 SOS1 ZFP41 HSDL2 MMP16 DDI2 STXBP1 DIAPH2 RAB43 ZNF518A RFFL KSR1 ANKRD12 LDLR ROS1 LRCH3 CA5B SLC9A8 DDR1 LTBP1 IPO9 AK4 GANC SASH1
USF3 NSF FOXK2 MTMR9 PRKDC ZNF618 ADAT1 PTPRQ TTC21B MAST2 PEAK1 SLC16A2 JAK2 PLIN1 PRKCE TNRC6B
